Set: male meiosis I (GO:0007141)
Species: Danio rerio
Database: FishEnrichr library GO Biological Process GeneRIF Predicted zscore
Set type: genes predicted for the term from their co-expression with genes already linked to it

Genes (66):
kdm1a, ascl1a, hsp90aa1.2, gsdf, elocb, mustn1a, arl6, daw1, kif17, map9, odad3, gar1, rad51, ttll3, cdkl1, dla, cetn4, rpl36, dbx1b, tmsb4x, dnaaf11, nusap1, ebf3a, bbip1, robo1,
pgr, dzip1l, cfap53, ift88, cftr, nkx6-2, foxj1a, cpap, piwil2, dmrt1, get1, dnaaf4, smad9, ift38, mmp9, en2a, ahi1, aldh1a2, ift56, prok2, hsp70.3, cfap298, tcf7l2, en1a, drc4,
cep131, cc2d2a, vcp, slc2a10, ift54, maptb, axin2, pdcd4b, nmu, cep72, cyp11a1.2, casp2, rnf213a, rhoab, tmem67, cdkn1ca
